Dendritic cells, Adipose
Mus musculus, singleCellBase

Subtypes: DC2-like cells; DC1-like cells
Papers: TREM2 Modulation Remodels the Tumor Myeloid Landscape Enhancing Anti-PD-1 Immunotherapy
Tissue: Adipose

Markers, PMID 32783918 (2):
- Ccr7 (C-C motif chemokine receptor 7)
- Flt3 (FMS-like tyrosine kinase 3)

Markers, PMID 32783918 (1):
Xcr1
